Organism: Caenorhabditis elegans
Source: WormBase phenotype annotations

Genes whose perturbation gives this phenotype (30):
- 21ur-15248 (ncRNA): (allele) WBPaper00040893
- acs-1 (Medium-chain acyl-CoA ligase ACSF2, mitochondrial): (allele) WBPaper00040893; (RNAi) WBPaper00040893
- ani-1 (Anillin-like protein 1): (RNAi) WBPaper00038098
- ani-2 (Anillin-like protein 2): (RNAi) WBPaper00038098
- arx-2 (Actin-related protein 2): (RNAi) WBPaper00032405
- car-1 (Protein LSM14 homolog car-1): (RNAi) WBPaper00004811; (RNAi) WBPaper00026922
- cdc-25.1 (M-phase inducer phosphatase cdc-25.1): (RNAi) WBPaper00003402
- cdc-42 (Cell division control protein 42 homolog): (RNAi) WBPaper00032405
- ced-10 (Ras-related protein ced-10): (RNAi) WBPaper00032405
- cyk-1 (WAPL domain-containing protein): (allele) WBPaper00003469; (RNAi) WBPaper00003167
- cyk-3 (Ubiquitin carboxyl-terminal hydrolase cyk-3): (allele) WBPaper00003469
- cyk-4 (Rac GTPase-activating protein 1): (allele) WBPaper00003469; (RNAi) WBPaper00032405
- ect-2 (Protein ECT2): (RNAi) WBPaper00032405; (RNAi) WBPaper00044595
- ego-1 (RNA-directed RNA polymerase): (RNAi) WBPaper00004811
- gna-2 (glucosamine-phosphate N-acetyltransferase): (RNAi) WBPaper00004811
- icp-1 (Inner centromere protein ARK-binding domain-containing protein): (RNAi) WBPaper00004811
- K06A5.2 (DUF389 domain membrane protein): (RNAi) WBPaper00003402
- M03D4.4 (C2H2-type domain-containing protein): (RNAi) WBPaper00003163
- mig-2 (Ras-related C3 botulinum toxin substrate 1;Signal recognition particle protein): (RNAi) WBPaper00032405
- nud-1 (Nuclear migration protein nudC): (RNAi) WBPaper00005905
- pfn-1 (Profilin-1): (RNAi) WBPaper00004811
- rac-2 (Ras-related protein rac-2): (RNAi) WBPaper00032405
- rho-1 (Ras-like GTP-binding protein rhoA): (RNAi) WBPaper00032405
- ubc-12 (NEDD8-conjugating enzyme ubc-12): (RNAi) WBPaper00004811
- unc-45 (UNC-45/Cro1/She4 central domain-containing protein): (RNAi) WBPaper00031424
- wsp-1 (CRIB domain-containing protein): (RNAi) WBPaper00032405
- wve-1 (WH2 domain-containing protein;Wiskott-Aldrich syndrome protein family member): (RNAi) WBPaper00032405
- zen-4 (Kinesin-like protein): (allele) WBPaper00030829; (RNAi) WBPaper00026732; (RNAi) WBPaper00003163
- zyg-8 (Serine/threonine-protein kinase zyg-8): (allele) WBPaper00030890
- zyg-9 (Zygote defective protein 9): (allele) WBPaper00039860

Further genes annotated to more specific terms (113):
par-2, spt-16, cyb-3, copb-1, mfap-1, ifa-1, calu-1, rfc-3, gsp-2, esyt-2, rack-1, ndc-80, klp-12, chc-1, Y73B3B.1, rfc-4, arx-1, mix-1, mlc-4, atn-1, pri-1, klp-7, tac-1, gdi-1, tbg-1,
K07C11.11, tor-2, mcm-5, rfc-1, gpr-2, nmy-2, unc-44, plk-1, par-4, rsa-1, rab-7, sec-31, air-1, swsn-6, cnx-1, kel-8, cpn-1, pid-3, lrr-1, par-3, rfl-1, mel-28, npp-9, taf-5, dli-1,
cdc-48.1, atx-2, dut-1, jac-1, rpa-1, air-2, Y57A10A.5, top-2, ify-1, ran-3, rnr-1, knl-2, cin-4, Y73B3B.3, enpl-1, cdl-1, sec-3, arf-1, mcm-6, rpn-9, let-502, mbk-2, gck-1, W03C9.5, scyl-1,
ZK632.18, vrk-1, gpr-1, pcn-1, spd-2, ptr-2, spd-5, pri-2, bir-1, F56C9.12, pold-1, ZK1127.5, klp-19, klp-18, ecps-1, pes-7, rga-8, smc-4, H31G24.1, sas-2, T24C4.5, rga-3, F35A5.8, plst-1, T04A8.7,
sds-22, lig-1, snx-1, rme-1, rig-4, cdc-48.2, R09B5.11, dyn-1, spd-1, tbb-2, npp-20, F33D11.10, rpb-11

Phenotype: cleavage furrow defective early emb
Embryos exhibit defects in the formation, maintenance or termination of the groove in the cell surface near the old metaphase plate during cytokinesis.
Identifier: WBPhenotype:0001129
Parent terms: is a cytokinesis defective early emb; is a cleavage furrow defective
Child terms with annotated genes: no cleavage furrow first division early emb (1); loose mitotic furrow early emb (8); cleavage furrow initiation defective early emb (53); cleavage furrow termination defective early emb (23); ectopic cleavage furrow early emb (54)
